SDC1 (Homo sapiens): relations recorded in curated interaction databases

SDC1 interacts with AHCY (BioGRID) [PMID 22939629]; AHNAK (IntAct/BioGRID) [PMID 28514442]; AMPD2 (IntAct/BioGRID) [PMID 28514442, 33961781]; APP (IntAct/BioGRID) [PMID 21832049, 32814053]; ARVCF (IntAct/BioGRID) [PMID 28514442, 33961781]; BAG3 (BioGRID) [PMID 23824909]; CAMKV (IntAct/BioGRID) [PMID 32707033, 33961781]; CASK (BioGRID/HPRD) [PMID 9660868]; CCL5 (BioGRID/HPRD) [PMID 14637022]; CCNY (IntAct/BioGRID) [PMID 28514442, 33961781]; CD63 (BioGRID) [PMID 22660413]; CD81 (IntAct) [PMID 32900848]; CD9 (DIP) [PMID 9117348]; CDCA3 (BioGRID) [PMID 33961781]; CHORDC1 (BioGRID) [PMID 33961781]; CSNK1G2 (IntAct/BioGRID) [PMID 28514442, 33961781]; CSNK1G3 (IntAct/BioGRID) [PMID 28514442, 33961781]; CTH (IntAct/BioGRID) [PMID 28514442]; CTSG (BioGRID/HPRD) [PMID 9565572]; CXCL8 (BioGRID/HPRD) [PMID 12902511]; DAXX (BioGRID) [PMID 33961781]; DHRS2 (IntAct/BioGRID) [PMID 28514442, 33961781]; EEPD1 (IntAct/BioGRID) [PMID 28514442, 33961781]; EFR3A (IntAct/BioGRID) [PMID 28514442, 33961781]; ELANE (HPRD) [PMID 9565572].
SDC1 interacts with EP300 (BioGRID) [PMID 25404732]; EPHA2 (IntAct/BioGRID) [PMID 28514442, 33961781]; ERBB2 (BioGRID) [PMID 20181947]; ERMAP (BioGRID) [PMID 33961781]; ESR1 (IntAct/BioGRID) [PMID 31527615]; ESR2 (BioGRID) [PMID 29509190]; FAM20B (IntAct) [PMID 25331875]; FARP1 (IntAct/BioGRID) [PMID 28514442, 33961781]; FBXO46 (IntAct/BioGRID) [PMID 28514442]; FGF1 (BioGRID) [PMID 33961781]; FGF2 (IntAct/BioGRID/HPRD) [PMID 16982797, 19802384, 28514442, 33961781]; FGF4 (BioGRID) [PMID 33961781]; FTO (IntAct/BioGRID) [PMID 28514442, 33961781]; FYN (BioGRID) [PMID 20181947]; GMEB1 (IntAct/BioGRID) [PMID 28514442, 33961781]; GMEB2 (IntAct/BioGRID) [PMID 28514442, 33961781]; GNAZ (IntAct/BioGRID) [PMID 28514442]; GNB4 (IntAct/BioGRID) [PMID 28514442, 33961781]; HADHA (BioGRID) [PMID 33961781]; HDLBP (BioGRID) [PMID 36244648]; HGF (BioGRID/HPRD) [PMID 11830493]; HMGCS1 (IntAct/BioGRID) [PMID 28514442, 33961781]; HNF4A (BIND) [PMID 14988562]; HRAS (IntAct/BioGRID) [PMID 28514442, 30639242]; IGFBP7 (HPRD) [PMID 14521955].
SDC1 interacts with ITGB4 (BioGRID) [PMID 20181947]; LACRT (BioGRID/HPRD) [PMID 16982797, 23504321]; LAMA3 (IntAct) [PMID 25286301]; LYAR (BioGRID) [PMID 33961781]; MDK (HPRD) [PMID 9089390]; MMP14 (HPRD) [PMID 12464176]; MNDA (IntAct/BioGRID) [PMID 25665578]; MYC (BioGRID) [PMID 29467282]; NCAM1 (IntAct/BioGRID) [PMID 28514442]; NF2 (IntAct) [PMID 28514442]; OCLN (IntAct/BioGRID) [PMID 28514442, 33961781]; PARP2 (IntAct/BioGRID) [PMID 28514442, 33961781]; PCOLCE (IntAct) [PMID 25286301]; PDCD6IP (IntAct) [PMID 22660413]; PDPK1 (IntAct/BioGRID) [PMID 31980649, 32707033]; PECAM1 (IntAct) [PMID 24497640]; PICK1 (BioGRID) [PMID 33961781]; PRDM10 (IntAct/BioGRID) [PMID 28514442, 33961781]; PREP (BioGRID) [PMID 33961781]; PRRC1 (IntAct/BioGRID) [PMID 28514442]; PTEN (BioGRID) [PMID 26561776]; PTN (HPRD) [PMID 7592855]; PTPRG (IntAct/BioGRID) [PMID 28514442, 33961781]; PYHIN1 (IntAct/BioGRID) [PMID 25665578, 28077445]; RAF1 (BioGRID) [PMID 36244648].
SDC1 interacts with RAP2A (IntAct/BioGRID) [PMID 28514442]; RFTN1 (IntAct/BioGRID) [PMID 28514442]; RRAS (IntAct/BioGRID) [PMID 28514442]; SDC2 (IntAct/DIP/BioGRID) [PMID 18093920, 33961781]; SDC3 (IntAct/DIP) [PMID 18093920]; SDCBP (IntAct/BioGRID/HPRD) [PMID 11179419, 22660413]; TIAM1 (IntAct/DIP) [PMID 23395182]; TMEM276 (BioGRID) [PMID 28514442, 33961781]; TRIM67 (BioGRID) [PMID 36215168]; TXNL1 (BioGRID) [PMID 33961781]; VANGL1 (IntAct/BioGRID) [PMID 28514442, 33961781]; XPNPEP1 (BioGRID) [PMID 33961781]; ZFTRAF1 (IntAct/BioGRID) [PMID 28514442, 33961781]; ZNF593 (BioGRID) [PMID 22939629].
SDC1 is in a complex with ANGPTL4 (CORUM) [PMID 29017031]; LRP6 (CORUM) [PMID 29017031]; PDCD6IP (IntAct) [PMID 14681455, 16533050, 22743708]; SDCBP (IntAct) [PMID 14681455, 16533050, 22743708].